microRNA set: Zfp449
Species: Mus musculus
Database: miEAA, miRTarBase mature

microRNAs (14):
- mmu-miR-181a-5p
- mmu-miR-218-5p
- mmu-miR-3967
- mmu-miR-466d-5p
- mmu-miR-466h-5p
- mmu-miR-466i-5p
- mmu-miR-466j
- mmu-miR-466k
- mmu-miR-466l-5p
- mmu-miR-466m-5p
- mmu-miR-466n-5p
- mmu-miR-5121
- mmu-miR-669d-5p
- mmu-miR-669m-5p
